# Cell line expression cluster 7: Liver cancer - Metabolism

Organism: Homo sapiens
Source: Human Protein Atlas

Genes (312):
AADAC, ABCB11, ABCB6, ABCC1, ABCC2, ABCC3, ABHD4, ACMSD, ACOT13, ACP2, ACSM6, ADAM17, ADAM23, ADH1C, ADRM1, AGFG1, AHCYL1, AIFM2, AKR1B1, AKR1B10, AKR1B15, AKR1C1, AKR1C2, AKR1C3, AKR1C4,
ALDH3A1, ALDH3A2, ALDH3B1, ANKRD60, ANKRD9, APCS, ASPH, ATP11A, ATP5F1B, AVPI1, B4GALT1, BAAT, BACE2, BAG1, BASP1, BOLA3, BPIFA1, BPIFA2, C11orf86, C17orf107, C1RL, C2CD4D, C3orf49, CABLES2, CABYR,
CAPN14, CARD14, CASP9, CATSPERB, CBR1, CBR3, CCDC185, CCN3, CCNP, CELA2B, CES1, CFHR2, CGA, CHMP1B, CHP1, CHRDL2, CLCF1, CLIP4, CMBL, CNNM1, COA6, CPLX2, CPS1, CPT1A, CRB1,
CREG1, CREG2, CSF1, CSGALNACT1, CT83, CTSL, CYP1B1, CYP24A1, CYP27B1, CYP4F11, CYP4F3, DCST2, DDIT4L, DEFB115, DIO2, DRD5, DUSP23, ECM1, EEIG2, EGF, EID3, EML2, ENSG00000251537, ENSG00000270299, ENSG00000275674,
ENSG00000287856, ENSG00000291314, EPGN, EPHX1, ETFB, ETNPPL, EVA1C, EVPLL, F2RL2, FBXW10, FBXW10B, FNDC4, FTH1, FTL, FURIN, FXYD4, FZD10, G6PD, GABRE, GAS2L2, GCKR, GCLC, GCLM, GLA, GNAL,
GOLM1, GPAT3, GPC5, GPIHBP1, GPR37, GPX2, GRAMD1B, GRK4, GSR, GSTA1, GSTA2, GSTM3, GYS2, HAO1, HECW1, HHIPL2, HMOX1, HPD, HSPA12B, HTATIP2, IDH1, IFRD1, IL17REL, INHA, INSL4,
IPMK, JAKMIP3, KCNJ18, KCNK15, KCNU1, KIAA0319, KRT81, KRT83, KRTAP4-1, KYNU, L3HYPDH, LANCL1, LCN1, LDHD, LGSN, LIMCH1, LOC128125822, LRP11, LRP8, LRRC52, LY96, MAFG, MAP2, MAPK4, MCF2,
MDH1, ME1, MEGF9, MINDY1, MINDY3, MOCOS, MROH2A, MTARC2, NCCRP1, NCR3LG1, NECAB2, NECAB3, NFE2L2, NLN, NLRP8, NMB, NNT, NQO1, NQO2, NR0B1, NR4A1, NR4A2, NRG1, NSUN3, NTRK2,
OPN3, OR6C74, OR6Q1, OR8H2, OR8H3, OSBPL2, OSGIN1, P2RY6, P3R3URF, PAIP2B, PANX2, PAQR5, PDE4D, PDE7B, PDE8A, PFKFB2, PGD, PIR, PLA2G1B, PLA2G4A, PLEKHD1, PON3, PPARGC1A, PPP2R2C, PRADC1,
PRAMEF19, PRDX1, PRKAA2, PSMD11, PTGR1, PTP4A1, PZP, RAB10, RAB5IF, RAP1GAP, RBBP8NL, RBMY1D, RBP2, RETREG1, RHOV, RIT1, RSPO3, S100P, SCARB1, SDHA, SDS, SEC14L3, SELENOI, SERPINB11, SHTN1,
SIK1, SLC12A8, SLC16A14, SLC22A12, SLC22A5, SLC35G1, SLC49A3, SLC6A6, SLC7A11, SLCO1B1, SLCO2B1, SMIM2, SMOC1, SMOX, SOCS6, SOST, SPR, SPRY3, SPX, SQSTM1, SRMS, SRXN1, STEAP4, SULT1A4, TACC2,
TAF1L, TALDO1, TBXT, TCIM, TDP2, TGIF1, THEM5, TKT, TLK1, TMEM116, TMTC3, TNFRSF1A, TNFSF15, TNPO1, TREML4, TRIM16, TRIM7, TSKU, TTC22, TUBA4A, TXN, TXNRD1, UCHL1, UGDH, UGT1A1,
UGT1A3, UGT1A6, UGT1A7, UGT2B4, UQCRC2, URB1, VNN1, VSIG10L, ZBTB41, ZFP3, ZNF19, ZSCAN31
